Phenotype: cell cycle progression in G1 phase: increased rate
Species: Saccharomyces cerevisiae S288C
Database: Saccharomyces Genome Database phenotype annotations
Description: Progression of cells through the G1 or first gap phase of the mitotic cell cycle, the interval between the completion of mitosis and the beginning of DNA synthesis.

Genes whose perturbation gives this phenotype (1):
- CLB6 (B-type cyclin CLB6): null, classical genetics, 31% acceleration of START PMID:7651421
